Organism: Homo sapiens
Source: Harmonizome dataset CTD Gene-Disease Associations
Set type: disease
Association: gene-disease associations by manual literature curation
Measurement: association by literature curation

Genes (201):
HP, COL2A1, ZFP36, CD69, IL6, IL1B, IL10, TNF, NOS2, IFNG, IL4, IL2, CCL2, DDIT3, CCL5, BAX, RELA, CASP3, SLC22A7, BCL2L1, MPO, TIMP2, BCL2, MBP, CAT,
CDKN1A, NFKB1, APP, CXCL8, GSTT1, VEGFA, JUN, GSK3B, CTNNB1, CXCL1, DUSP1, AKT1, TP53, HMOX1, BID, CCL3, FAS, IL1A, S100A9, ICAM1, IGF1, PPARA, MMP9, CFLAR, ALB,
XDH, CASP9, PPARG, EDNRB, BAK1, NR3C1, XBP1, VCAM1, RB1, MYC, MMP3, GCLC, CCND1, UGT1A1, CYP2C9, CYP2C8, PTGS2, PPARD, EGFR, CASP8, CCN2, PLA2G4A, MMP2, TIMP3, TNFRSF11B,
FOS, CLU, GADD45A, MCL1, ASS1, ATF6, COL1A1, SLC22A9, TGFB2, CDH1, POR, CXCL10, MMP13, SOD1, SOD2, IL12A, LCN2, PTGS1, GSTP1, PARP1, EGR1, STAT5B, IL12B, MAPK14, PLIN2,
IL13, HPGD, AGT, POMC, IGFBP3, CYP3A4, LDLR, NOS3, BMP4, SLC22A6, MAPK1, TNFRSF1A, NFKBIA, LEP, TGFB1, BACE1, TIMP1, PDGFA, BIRC5, BAD, CDKN1B, PRKCB, FASLG, LPIN1, BBC3,
HSPA5, CCNB1, XIAP, SCD, GRIK2, MAP2K2, SELL, TBX21, RGS4, CDK4, GSTM1, CYCS, COL3A1, NPY, PCNA, HIF1A, ABCB1, ACAN, SGK1, CYP2E1, F3, NR1I3, CTSB, GATA3, MAPK3,
ID2, CSF2, ATF3, ENTPD3, AIFM1, TNFRSF10B, NQO1, UNG, ASL, UGT1A3, ABCC1, ENC1, GFAP, FADS2, POU2F1, KLF4, FOXO1, CBLN1, NAT1, UGT1A8, HSPD1, CXCL2, SPP1, SLCO2A1, IRF9,
RHOB, FMO1, FGFR1, FSHB, SLC16A1, MAP2K1, FOSB, SCRG1, NAT2, IL1R1, PLAT, ABCC3, APOE, VAV1, EFNA4, ABCC2, CEBPB, TNFSF11, EYA2, CHRNA4, FMO3, ALDH1A1, GPX2, STAR, TNNI3,
COL11A1

Gene list: Arthritis
Arthritis (from Greek arthro-, joint + -itis, inflammation; plural: arthritides) is a form of joint disorder that involves inflammation of one or more joints. (Experimental Factor Ontology, EFO_0005856)
Link: http://ctdbase.org/detail.go?type=disease&acc=MESH:D001168
